Organism: Homo sapiens
Source: miEAA, NPInter mature

microRNAs (12):
hsa-miR-130a-3p hsa-miR-130b-3p hsa-miR-152-3p hsa-miR-23b-3p hsa-miR-301a-3p hsa-miR-301b-3p hsa-miR-31-5p hsa-miR-324-3p hsa-miR-3666 hsa-miR-4295 hsa-miR-454-3p hsa-miR-520f-3p

microRNA set: CEP104
